Organism: Homo sapiens
Source: Harmonizome dataset GeneRIF Biological Term Annotations
Set type: biological term
Association: gene-biological term associations from literature-supported statements describing functions of genes
Measurement: association by literature curation

Genes (7):
- CCL23 (C-C motif chemokine ligand 23)
- CCN2 (cellular communication network factor 2)
- EPO (erythropoietin)
- IFNA2 (interferon alpha 2)
- MDK (midkine)
- SEMA3F (semaphorin 3F)
- SULF2 (sulfatase 2)

Gene set: chorioallantoic
